Organism: Mus musculus
Source: Mouse Genome Informatics, Mammalian Phenotype annotations of single-gene genotypes

Genes whose perturbation gives this phenotype (3):
- Tmem107 (transmembrane protein 107): Tmem107<tm1Lex>/Tmem107<tm1Lex> PMID:28954202
- Fgfr2 (fibroblast growth factor receptor 2): Fgfr2<m1Sgg>/Fgfr2<m1Sgg> PMID:20503384
- Gli3 (GLI-Kruppel family member GLI3): Gli3<Xt>/Gli3<Xt> PMID:6049666

Phenotype: thick nasal septum
increased width of the dividing wall that runs down the midline of the nose, separating the nasal cavity into the two nostrils
Identifier: MP:0030205
Synonyms: broad nasal septum; increased nasal septum width; wide nasal septum
Parent terms: is a large nasal septum
